Organism: Homo sapiens
Source: miRecords validated targets

Validated targets (3):
- HDAC4 (histone deacetylase 4): PMID 19734943
- IGFBP5 (insulin like growth factor binding protein 5): PMID 19948051
- VEGFA (vascular endothelial growth factor A): PMID 18320040

microRNA: hsa-miR-140-5p
